PMC6407036 F3
Homo sapiens, Enrichr library PFOCR Pathways 2023

Study: PMC6407036
Set type: genes read from a pathway figure of a published paper
Resource: https://pfocr.wikipathways.org/

Genes (19):
TEK, APC, TH, EGF, MTOR, POLK, MSH2, MAL, CASP9, SMAD4, GH2, CAT, CASP3, MSH3, POR, MET, BAX, CBL, BAD
